Organism: Mus musculus
Source: Gene Ontology annotations
Aspect: biological process
Evidence codes: IDA direct assay; ISO sequence orthology

Genes annotated directly (1):
- Ugt1a6a (UDP glucuronosyltransferase 1 family, polypeptide A6A): acts upstream of or within, IDA PMID:8068691; ISO PMID:11297552

Further genes annotated to more specific terms (5):
Akr1a1, Cryl1, Dcxr, Sord, Xylb

GO term: glucuronate metabolic process
The chemical reactions and pathways involving glucuronate, any salt or ester of glucuronic acid, the uronic acid formally derived from glucose by oxidation of the hydroxymethylene group at C-6 to a carboxyl group.
Identifier: GO:0019585
Synonyms: glucuronate metabolism
Parent terms: is a monocarboxylic acid metabolic process
Child terms with annotated genes: glucuronate catabolic process (5)
